Organism: Caenorhabditis elegans
Source: Alliance of Genome Resources disease annotations
Evidence codes: IEA electronic annotation

Associated genes (1):
- C16A3.5 (NADH dehydrogenase): implicated via orthology, IEA based on NDUFB9 (Hsa)

Disease: nuclear type mitochondrial complex I deficiency 24
A nuclear type mitochondrial complex I deficiency that has material basis in homozygous or compound heterozygous mutation in the NDUFB9 gene on chromosome 8q24.13.
Identifier: DOID:0112079
Synonyms: MC1DN24; NDUFB9-RELATED CONDITION
Parent terms: is a autosomal recessive disease; is a nuclear type mitochondrial complex I deficiency
